Organism: Homo sapiens
Source: Enrichr library lncHUB lncRNA Co-Expression
Set type: genes whose expression correlates most with the named gene across public RNA-seq samples
Resource: https://amp.pharm.mssm.edu/lnchub/

Genes (100):
AAK1 ADAM20 AFF4 ANKRD36C ASH1L ATXN1 BLTP1 BRAF BRWD1 C11orf65 CCDC144A CDKL5 CDR1 CHD2 CPLANE1 CRYBG3 CYLC2 DEFB121 DLG2 ELK4 ERCC6L2 GDAP2 GOLGA6C GOLGB1 HAPSTR1
KMT2C LPP LRP2BP MALT1 MBD5 NFIA NHLRC2 NOTCH2NLA OCLM OR1L4 OR4K2 OR51A2 OR51A4 OR51A7 OR51C1 OR51F1 OR51F2 OR51G1 OR51G2 OR51L1 OR51S1 OR51T1 OR52R1 OR5W2 PBOV1
PHC3 PLEKHA3 POTEG POTEH POTEM POU5F2 PROP1 PRR16 PRSS48 PTPN4 PURA PYGO1 RALGAPA1 RAX RGPD4 RGPD5 RGPD6 RGPD8 RYR2 SHPRH SLC26A4 SLC26A7 SLC35G3 SLC35G4 SPMIP2
TAAR5 TAS2R13 TAS2R19 TAS2R30 TAS2R39 TBCEL TENM1 THAP6 TMEM225 TRMT9B UBN2 UTRN WDR74 ZBTB20 ZC3H6 ZDHHC21 ZFHX3 ZNF483 ZNF493 ZNF532 ZNF717 ZNF780B ZNF782 ZNF891 ZSCAN23

Set: DLG2-AS2
